Organism: Homo sapiens
Source: Comparative Toxicogenomics Database

Marker or mechanism genes (7):
- ABCB1 (ATP binding cassette subfamily B member 1): PMID 21840870
- TNF (tumor necrosis factor): PMID 10379864
- TNFRSF10A (TNF receptor superfamily member 10a): PMID 19652058
- POMC (proopiomelanocortin): PMID 11141589
- OPRM1 (opioid receptor mu 1): PMID 27192616
- IFNG (interferon gamma): PMID 3091246
- IFNA2 (interferon alpha 2): PMID 8759893, 8886046, 9234591

Disease: Nausea
Identifier: MESH:D009325
